MP_INCREASED_LONG_BONE_EPIPHYSEAL_PLATE_SIZE
Mus musculus, MSigDB 2026.2.Mm, Mammalian Phenotype Ontology

greater than the normal size of the cartilaginous center of ossification located at one or both ends of bones between the epiphysis (end) and the diaphysis (shaft) of long bones; longitudinal growth of the bone occurs at the plate during development in children and juveniles

Exact source: MP:0006398

Members (31):
- Acp5 (acid phosphatase 5, tartrate resistant)
- Arsb (arylsulfatase B)
- Cav1 (caveolin 1, caveolae protein)
- Cbs (cystathionine beta-synthase)
- Ccn2 (cellular communication network factor 2)
- Cemip (cell migration inducing protein, hyaluronan binding)
- Chad (chondroadherin)
- Col2a1 (collagen, type II, alpha 1)
- Csf1 (colony stimulating factor 1 (macrophage))
- Ctsk (cathepsin K)
- Cyp27b1 (cytochrome P450, family 27, subfamily b, polypeptide 1)
- Dnmt3a (DNA methyltransferase 3A)
- Fgf18 (fibroblast growth factor 18)
- Fgf21 (fibroblast growth factor 21)
- Fgfr3 (fibroblast growth factor receptor 3)
- Mmp13 (matrix metallopeptidase 13)
- Nfix (nuclear factor I/X)
- Phex (phosphate regulating endopeptidase homolog, X-linked)
- Sik3 (SIK family kinase 3)
- Slc4a4 (solute carrier family 4 (anion exchanger), member 4)
- Socs2 (suppressor of cytokine signaling 2)
- Spin4 (spindlin family, member 4)
- Spry2 (sprouty RTK signaling antagonist 2)
- Src (src proto-oncogene, non-receptor tyrosine kinase)
- Tcirg1 (T cell, immune regulator 1, ATPase, H+ transporting, lysosomal V0 protein A3)
- Tent5a (terminal nucleotidyltransferase 5A)
- Thra (thyroid hormone receptor alpha)
- Tmem53 (transmembrane protein 53)
- Tnfrsf11a (tumor necrosis factor receptor superfamily, member 11a, NFKB activator)
- Tnfsf11 (tumor necrosis factor (ligand) superfamily, member 11)
- Vdr (vitamin D (1,25-dihydroxyvitamin D3) receptor)
